Drug targets in DrugBank (Homo sapiens), target genes, then the drug

DPP4: Denagliptin
DPP4, CFB: Diisopropylphosphono Group
DPP4: Dutogliptin
DPP4: Evogliptin
DPP4: Gemigliptin
DPP4: Gosogliptin
DPP4: Linagliptin
DPP4: METHYL 4-{[({[(2R,5S)-5-{[(2S)-2-(AMINOMETHYL)PYRROLIDIN-1-YL]CARBONYL}PYRROLIDIN-2-YL]METHYL}AMINO)CARBONYL]AMINO}BENZOATE
DPP4: N-(TRANS-4-{(1S,2S)-2-AMINO-3-[(3S)-3-FLUOROPYRROLIDIN-1-YL]-1-METHYL-3-OXOPROPYL}CYCLOHEXYL)-N-METHYLACETAMIDE
DPP4: N-({(2S)-1-[(3R)-3-AMINO-4-(2-FLUOROPHENYL)BUTANOYL]PYRROLIDIN-2-YL}METHYL)BENZAMIDE
DPP4: N-({(2S)-1-[(3R)-3-amino-4-(3-chlorophenyl)butanoyl]pyrrolidin-2-yl}methyl)-3-(methylsulfonyl)benzamide
DPP4: Omarigliptin
DPP4: PSN9301
DPP4: Retagliptin
DPP4: Saxagliptin
DPP4: Sitagliptin
DPP4: Teneligliptin
DPP4: Trelagliptin
DPP4: Vildagliptin
DPYD: (5S)-5-Iododihydro-2,4(1H,3H)-pyrimidinedione
DPYD: 5-Iodouracil
DPYD: 6-Carboxymethyluracil
DPYD, AOX1, XDH: Eniluracil
DPYD: Gimeracil
DPYD, AASS, TXNRD1: NADPH
DRD1: Dihydrexidine
DRD1: Ecopipam
DRD1: Epicriptine
DRD1: Pipradrol
DRD2, AR: Acetophenazine
DRD2: Alizapride
DRD2, CHRNA7, CHRNA3, CHRNA4, GRIN3A: Amantadine
DRD2, HTR2A, GRIA2, GRIA3: Aniracetam
DRD2: Aplindore
DRD2, HTR2A: BL-1020
DRD2, SLC6A4: Brasofensine
DRD2: Bromopride
DRD2, DRD1, DRD5: Carphenazine
DRD2, ACHE: Clebopride
DRD2: Dihydroergotoxine
